GO term: negative regulation of mitotic recombination
Species: Rattus norvegicus
Database: Gene Ontology annotations
Description: Any process that inhibits or decreases the rate of DNA recombination during mitosis.
Identifier: GO:0045950
Synonyms: down regulation of mitotic recombination; down-regulation of mitotic recombination; downregulation of mitotic recombination
Parent terms: is a regulation of mitotic recombination; is a negative regulation of DNA recombination
Regulates: negatively regulates mitotic recombination
Child terms with annotated genes: negative regulation of telomere maintenance via recombination (1)
Aspect: biological process
Evidence codes: IEA electronic annotation; ISO sequence orthology

Genes annotated directly (3):
- Mlh1 (mutL homolog 1): acts upstream of or within, ISO
- Blm (BLM RecQ like helicase): acts upstream of or within, ISO | involved in, ISO
- Ankle1 (ankyrin repeat and LEM domain containing 1): involved in, IEA; ISO

Further genes annotated to more specific terms (1):
Terf2
